Organism: Saccharomyces cerevisiae S288C
Source: Gene Ontology annotations
Aspect: molecular function
Evidence codes: IDA direct assay; IPI physical interaction

Genes annotated directly (3):
- DSE3 (Dse3p): enables, IDA (has input SPA2) PMID:41527849
- BRE1 (E3 ubiquitin-protein ligase BRE1): enables, IPI with LGE1 (occurs in nucleus) PMID:32214243
- STE4 (G protein subunit beta): enables, IPI with STE5 (has input STE5) PMID:7667635

GO term: scaffold protein binding
Binding to a scaffold protein. Scaffold proteins are crucial regulators of many key signaling pathways. Although not strictly defined in function, they are known to interact and/or bind with multiple members of a signaling pathway, tethering them into complexes.
Identifier: GO:0097110
Parent terms: is a protein binding
